Phenotype: Goiter
Species: Homo sapiens
Database: Human Phenotype Ontology gene annotations
Description: An enlargement of the thyroid gland.
Identifier: HP:0000853
Synonyms: Enlarged thyroid gland in neck; Goitre; Thyroid goiter; Thyroid goitre
Parent terms: is a Abnormal thyroid morphology
Child terms with annotated genes: Nodular goiter (16); Euthyroid goiter (6)

Genes with this phenotype in their diseases (41):
- APC (APC regulator of Wnt signaling pathway): Familial adenomatous polyposis (ORPHA:733, very rare)
- CACNA1S (calcium voltage-gated channel subunit alpha1 S): Thyrotoxic Periodic Paralysis (OMIM:188580)
- CDH23 (cadherin related 23): TSH-secreting pituitary adenoma (ORPHA:91347, very frequent)
- CDKN1B (cyclin dependent kinase inhibitor 1B): Multiple endocrine neoplasia type 1 (ORPHA:652, occasional)
- CDKN2B (cyclin dependent kinase inhibitor 2B): Multiple endocrine neoplasia type 1 (ORPHA:652, occasional)
- DICER1 (dicer 1, ribonuclease III): Embryonal Rhabdomyosarcoma 2 (OMIM:180295)
- DNAH1 (dynein axonemal heavy chain 1): ciliary dyskinesia, primary, 37 (OMIM:617577, 1/1)
- DUOX2 (dual oxidase 2): Genetic transient congenital hypothyroidism (ORPHA:226316, frequent); Familial thyroid dyshormonogenesis (ORPHA:95716, frequent)
- DUOXA2 (dual oxidase maturation factor 2): thyroid dyshormonogenesis 5 (OMIM:274900); Familial thyroid dyshormonogenesis (ORPHA:95716, frequent)
- FOXE1 (forkhead box E1): Thyroid Cancer, Nonmedullary, 4 (OMIM:616534); Familial papillary or follicular thyroid carcinoma (ORPHA:319487, frequent)
- FOXI1 (forkhead box I1): Pendred syndrome (ORPHA:705, frequent); Pendred syndrome (OMIM:274600, 14/15)
- GNAS (GNAS complex locus): McCune-Albright syndrome (ORPHA:562, occasional)
- HABP2 (hyaluronan binding protein 2): Familial papillary or follicular thyroid carcinoma (ORPHA:319487, frequent)
- IDH1 (isocitrate dehydrogenase (NADP(+)) 1): Maffucci syndrome (ORPHA:163634, occasional)
- IDH2 (isocitrate dehydrogenase (NADP(+)) 2): Maffucci syndrome (ORPHA:163634, occasional)
- IYD (iodotyrosine deiodinase): Familial thyroid dyshormonogenesis (ORPHA:95716, frequent); thyroid dyshormonogenesis 4 (OMIM:274800)
- KCNJ10 (potassium inwardly rectifying channel subfamily J member 10): Pendred syndrome (ORPHA:705, frequent); Pendred syndrome (OMIM:274600, 14/15)
- KCNJ18 (potassium inwardly rectifying channel subfamily J member 18): thyrotoxic periodic paralysis, susceptibility to, 2 (OMIM:613239, 6/8)
- LEF1 (lymphoid enhancer binding factor 1): Ectodermal dysplasia 17 with or without limb malformations (OMIM:621224, 1/12)
- MEN1 (menin 1): Multiple endocrine neoplasia type 1 (ORPHA:652, occasional)
- MINPP1 (multiple inositol-polyphosphate phosphatase 1): Familial papillary or follicular thyroid carcinoma (ORPHA:319487, frequent)
- PAX8 (paired box 8): hypothyroidism, congenital, nongoitrous, 2 (OMIM:218700)
- PIK3CA (phosphatidylinositol-4,5-bisphosphate 3-kinase catalytic subunit alpha): Cowden syndrome 5 (OMIM:615108)
- POLG (DNA polymerase gamma, catalytic subunit): Autosomal dominant progressive external ophthalmoplegia (ORPHA:254892, very rare)
- POLG2 (DNA polymerase gamma 2, accessory subunit): Autosomal dominant progressive external ophthalmoplegia (ORPHA:254892, very rare)
- PTEN (phosphatase and tensin homolog): Cowden syndrome 1 (OMIM:158350); Cowden syndrome (ORPHA:201, very frequent)
- RCBTB1 (RCC1 and BTB domain containing protein 1): RCBTB1-related retinopathy (OMIM:617175, 3/10)
- RRM2B (ribonucleotide reductase regulatory TP53 inducible subunit M2B): Autosomal dominant progressive external ophthalmoplegia (ORPHA:254892, very rare)
- SAA1 (serum amyloid A1): AA amyloidosis (ORPHA:85445, occasional)
- SEC23B (SEC23 homolog B, COPII component): Cowden syndrome 7 (OMIM:616858)
- SLC25A4 (solute carrier family 25 member 4): Autosomal dominant progressive external ophthalmoplegia (ORPHA:254892, very rare)
- SLC26A4 (solute carrier family 26 member 4): Pendred syndrome (ORPHA:705, frequent); Pendred syndrome (OMIM:274600, 14/15)
- SLC5A5 (solute carrier family 5 member 5): Familial thyroid dyshormonogenesis (ORPHA:95716, frequent); thyroid dyshormonogenesis 1 (OMIM:274400)
- SUGCT (succinyl-CoA:glutarate-CoA transferase): glutaric acidemia type 3 (OMIM:231690, occasional)
- TG (thyroglobulin): thyroid dyshormonogenesis 3 (OMIM:274700, 3/3); Familial thyroid dyshormonogenesis (ORPHA:95716, frequent)
- THRB (thyroid hormone receptor beta): thyroid hormone resistance, generalized, autosomal dominant (OMIM:188570, 2/2); thyroid hormone resistance, generalized, autosomal recessive (OMIM:274300, 1/1); Resistance to thyroid hormone due to a mutation in thyroid hormone receptor beta (ORPHA:566243, very frequent)
- TPO (thyroid peroxidase): thyroid dyshormonogenesis 2A (OMIM:274500, 1/1); Familial thyroid dyshormonogenesis (ORPHA:95716, frequent)
- TRHR (thyrotropin releasing hormone receptor): Resistance to thyrotropin-releasing hormone syndrome (ORPHA:99832)
- TSHB (thyroid stimulating hormone subunit beta): Isolated thyroid-stimulating hormone deficiency (ORPHA:90674, very rare)
- TSHR (thyroid stimulating hormone receptor): Familial gestational hyperthyroidism (ORPHA:99819, very frequent); Familial hyperthyroidism due to mutations in TSH receptor (ORPHA:424, very frequent); Hypothyroidism due to TSH receptor mutations (ORPHA:90673); 1 more
- TWNK (twinkle mtDNA helicase): Autosomal dominant progressive external ophthalmoplegia (ORPHA:254892, very rare)

Genes in whose patients this phenotype was looked for and not seen (4):
- FOXI1 : autosomal recessive nonsyndromic hearing loss 4 (OMIM:600791, 0/10)
- KCNJ10 : autosomal recessive nonsyndromic hearing loss 4 (OMIM:600791, 0/10)
- SLC26A4 : autosomal recessive nonsyndromic hearing loss 4 (OMIM:600791, 0/10)
- TSHR : hypothyroidism due to TSH receptor mutations (OMIM:275200, 0/3)

Further genes annotated to more specific terms (16):
AIP, ALMS1, EYA1, GeneID:136932118, GPR101, KEAP1, MAD1L1, MMP14, MMP2, NKX2-1, PDE11A, PRKAR1A, RET, SASH1, SIX1, SIX5
